Transcription factor: ZGPAT (zinc finger CCCH-type and G-patch domain containing)
Species: Homo sapiens
Database: ChEA3 tissue library, liver
Content: genes co-expressed with the factor in samples of this tissue

Co-expressed genes (300):
PXMP2, RBP5, DCXR, RP4-583P15.14, ECHS1, ASPDH, APOC4, RTP3, IDNK, TMEM82, HSD17B10, HSD17B8, PEMT, DHRS4, LIME1, PEX11G, HINT2, GSTZ1, QDPR, FUOM, DAO, SIGIRR, DNMT3L, GRHPR, GNMT,
BBOX1, GCDH, SMUG1P1, AQP11, DHRS12, CCND2P1, PCBD1, ENO3, TTC36, HAAO, RDH16, CNDP1, TMEM205, LCAT, HMGCL, CLYBL, MASP2, DHRS1, RAB26, MGMT, ADI1, SERPINA4, SHD, APOA5, MSRA,
HAGH, NTHL1, APOC3, ACADS, SLC22A1, SLC27A5, ZNF341, AMT, ARMC6, AMBP, PRAMENP, FAHD2A, COX6A2, FCGRT, ATP5PF, APOM, IL27, ECI2, CCL15-CCL14, ASS1P2, C11orf71, GRIN2B, THRSP, DHRS4L2, GLYAT,
SPRYD4, TCEA3, RP11-231P20.2, SULT1A2, BTD, POLR3GL, KHK, AKR1A1, HSPB9, LDHD, AZGP1, XAGE3, CRYAA, BCHE, MSRB2, ABHD14A-ACY1, RP11-178C3.1, MTHFS, ACY1, IGFALS, SMIM19, DNASE1L3, HSD17B6, ANGPTL6, PHYHD1,
PIGV, PRODH2, BPHL, AADAT, DEMA1, ADH1A, ECH1, TMEM220, RP11-347C12.12, DGCR6L, TSTD1, MPLKIP, ISOC2, FBP1, KCNN2, GCHFR, NAAA, PCK2, GCAT, HADH, AKR1C4, RPL39P40, NIT2, VMO1, CYB5A,
PRAP1, ACBD4, FXYD1, NOL4, VKORC1, CYP27A1, NAT2, PHYH, RPP25L, RBKS, HOGA1, GPD1, AGXT, GIPC2, CISD3, TMEM53, ABHD14B, CCL23, ACOX2, PROC, FABP1, SDHB, DYNLT5, PLCXD2, SAXO4,
ACOT13, CMBL, TCP10L, C3P1, ZNF511-PRAP1, MAP1LC3A, SOD1, ACAA2, GSTA1, SLC39A11, CYP4F2, ADH4, SLC10A1, APOC4-APOC2, SURF1, ACY3, FETUB, SIRT3, SLC25A20, FMC1, RAMP3, SEPTIN4, CCDC28A, HPR, ACAA1,
SEC14L2, CYP2J2, MOGAT2, MRPL54, ALDH2, FOLH1B, UROC1, CIDEB, FTCD, SUOX, ENHO, CARMIL3, MRPL40, USH2A, GLYCTK, PIPOX, UPB1, ST20-MTHFS, C16orf86, DNAJC25, MCEE, ACOT2, CRYL1, CES5A, GJB1,
MMAB, LRMDA, SERPINC1, AGMAT, GALT, PGLYRP2, GLS2, PCCB, ETNPPL, PON1, NDUFAF1, ECHDC3, CYP2D7, EPHX2, GBA3, CFP, CLEC4G, ALKBH7, MAIP1, MRPL20, NIT1, SCRN2, DDT, KLHDC9, DBI,
FAAH, CES3, PEX11A, ASB9, HAO2, PPP1R1A, ARID3C, CFAP68, SMDT1, DNAJC19, SLC25A10, COQ10A, HSBP1L1, PGM1, HDHD3, TTR, HAO1, FOLH1, PROZ, PON3, IVD, HEBP1, TKFC, ETFB, BX842568.1,
CYP4F12, BDH1, HIBCH, USE1, NBPF13P, TRAPPC6A, APOA2, A1BG, PRSS36, NUDT8, F12, SEC61B, FKBP2, KLKB1, ENTPD8, SAT2, FAM149A, PAOX, SARDH, OCEL1, AIG1, NMRK1, SEC14L3, GCGR, RHEBP1,
NDUFB1, SLC25A26, RIDA, REEP6, APCS, CDO1, KDM8, CYP4A22, ADK, SMLR1, GPER1, DGAT2, TREH, TMPRSS6, AKR1D1, CAT, COA5, ISOC1, ATP5ME, ALDH8A1, RGN, BCKDHB, CYP4A11, MTARC1, AQP7P5
